# regulation of protein import into nucleus

Organism: Rattus norvegicus
Source: Gene Ontology annotations
Aspect: biological process
Evidence codes: IDA direct assay; IMP mutant phenotype; ISO sequence orthology

Any process that modulates the frequency, rate or extent of movement of proteins from the cytoplasm to the nucleus.

Genes annotated directly (5):
- Nup54 (nucleoporin 54): involved in, IDA PMID:8707840
- Nolc1 (nucleolar and coiled-body phosphoprotein 1): involved in, IDA PMID:1623516
- Nup58 (nucleoporin 58): involved in, IDA PMID:8707840
- Nup62 (nucleoporin 62): involved in, IDA PMID:8707840
- Agtr2 (angiotensin II receptor, type 2): involved in, IDA PMID:14657020

Genes annotated directly: acts upstream of or within, ISO (4):
Bmp4, Cwh43, Epm2a, Tgfb1

Shown not to apply (1):
- Tpr (translocated promoter region, nuclear basket protein)

Further genes annotated to more specific terms (76):
Akap1, Akap5, Akt1, Angpt1, Apod, Bag3, Brca1, Cabp1, Cd36, Cd36l1, Cdh1, Cdk1, Chp1, Chp2, Dmap1, Ect2, Efcab7, Ei24, Ep300, Fam170a, Fermt1, Flna, Gli3, Gper1, Hcls1,
Hdac3, Hnf4a, Hsp90aa1, Hsp90ab1, Hyal2, Il6, Ipo5, Jak2, Jup, Lep, LOC134486712, Mapk1, Mapk14, Mavs, Mdfic, Nf1, Nfkbia, Nutf2, Pik3r1, Pik3r2, Pkia, Pkig, Ppp2ca, Prkcd, Prkcq,
Prkd1, Ptgs2, Ptpn22, Ptpn5, Rab23, Ran, Rbm22, Shh, Sirt6, Smo, Sumo1, Tardbp, Tek, Tgs1, Tnfrsf1a, Tpr, Trim28, Uaca, Ubr5, Ufm1, Xbp1, Ywhab, Ywhae, Zc3h12a, Zic1,
Zpr1

Identifier: GO:0042306
Synonyms: regulation of protein import into cell nucleus; regulation of protein transport from cytoplasm to nucleus; regulation of protein-nucleus import
Parent terms: is a regulation of intracellular protein transport; is a regulation of nucleocytoplasmic transport; is a regulation of protein localization to nucleus
Regulates: regulates protein import into nucleus
Child terms with annotated genes: positive regulation of protein import into nucleus (53); negative regulation of protein import into nucleus (24)
